GO term: formin-nucleated actin cable assembly
Species: Aspergillus nidulans FGSC A4
Database: Gene Ontology annotations
Description: The aggregation, arrangement and bonding together of a set of components to form a formin-nucleated actin cable. A formin-nucleated actin cable is an actin filament bundle that consists of short filaments organized into bundles of uniform polarity, and is nucleated by formins.
Identifier: GO:0070649
Synonyms: formin-nucleated actin cable formation
Parent terms: is a parallel actin filament bundle assembly; is a formin-nucleated actin cable organization
Aspect: biological process
Evidence codes: IEA electronic annotation

Genes annotated directly (1):
- sac6 (fimbrin): involved in, IEA
